Organism: Homo sapiens
Source: Harmonizome dataset DISEASES Text-mining Gene-Disease Association Evidence Scores 2025
Set type: disease
Association: gene-disease associations from automated text-mining of biomedical literature
Measurement: association by text-mining

Genes (2413):
F2 F3 VWF PLAT SERPINC1 SELP PLG CRP PF4 SERPINE1 P2RY12 THBD ITGA2B IL6 F10 ACE2 APOH F7 ALB TFPI F8 IL1B ADAMTS13 TNF GP6
GP1BA PF4V1 F11 ACE MTHFR AGT VCAM1 F2R ICAM1 JAK2 SELE REN GPT CXCL8 CCL2 CPB2 PROCR SERPINF2 NOS3 MPO F9 INS P2RY1 APOE KNG1
IL1A EDN1 IL10 F5 IFNG PECAM1 NPPB SELPLG ITGB3 CD40LG FGA AFP TLR4 CYP2C19 TGFB1 EPO SERPIND1 FN1 CD4 CLEC1B TMPRSS2 ELANE THPO AKT1 SERPINF1
PADI4 MMP9 CD8A CKMT2 CKMT1B CKB CKM EPRS1 PPBP PLAU VKORC1 CSF3 SCARB1 IL18 CALR C3 APOB CD36 MPL ELN FCGR2A IL2 CD34 CD59 TNNI3
LDLR CD55 CDH5 ATP12A ATP4A CTSG PTGS1 SCARB2 IL17A PIK3CG PIK3CB PROC ANXA5 IFNA1 PIK3CA ITGA2 PIK3CD TLR2 HP ENTPD1 CYP2C9 KLKB1 CXCL10 MTOR NFKB1
NLRP3 HMGB1 VASP FGG VTN CYP3A4 SERPING1 FGF2 APOA1 CD68 AGTR1 CCL5 PROS1 CSF2 KDR IL4 GPT2 CCL3 ENTPD8 FGB HIF1A PRTN3 PTGS2 PIGA ENTPD3
CD40 PTPRC CASP1 SYK PCSK9 GP9 CASP3 ITGAM HMOX1 CYBB LPA PXDN STAT3 PXDNL MYH14 SRC PLCG2 OLR1 MMP2 ANGPT2 EGF THBS1 PPIG MB ACTB
LEP GAPDH TP53 SERPINA1 PPARG CD63 IFNA2 A2M ASPG CXCL12 GP1BB JUN C4A FURIN ADIPOQ FCGR3A JAK1 FCGR3B IL7 ITGB2 HMGCR F12 MAPK3 MYD88 TEK
TTR KLF2 FGF7 CD46 CXCL1 BCL2 ESR1 H3-5 H3C13 BSG H3-4 PIK3C2A H3C12 FLT1 ANGPT1 H3-3B IFNB1 ENG MASP2 FGF18 PDPN FGF16 FGF4 FGF22 C5AR1
FGF6 FGF5 FGF20 ABL1 RHOA FGF17 FGF9 FGF3 FGF10 SERPINA10 TLR7 TET2 FGF8 C4B SULT1A3 TLR9 IL13 IGF1 IFNA17 ABCA1 ANXA2 TNNT2 SELL SULT1A4 SIRT1
TBXA2R CXCR4 EGFR DPP4 ADAM17 TLN1 GCG IFNA7 XDH IFNA8 IFNA4 IFNA10 IFNA16 IFNA21 IFNA6 IFNA13 IFNA5 IFNA14 C1S KIT PTGIR SPP1 ASXL1 AGER CHRM3
PON1 MBL2 PIK3C3 C5 GPX3 CCL4 SERPINB2 CD274 PGF CCR2 IL5 TIMP1 CFH GSDMD HGF TLR3 CD44 SDC1 CBS PLA2G7 HRG NR1I2 PTH GPX2 NOX4
CTSS F13A1 GPX7 FCER1G GPX6 PDGFRB GPX8 GPX5 CETP CEACAM5 P2RX1 LTF POMC CYP4F2 LGALS3 CD19 F13B FBL CTNNB1 LCN2 GAS6 TLN2 CYCS STAT1 NPPA
ERVW-1 MMP1 CALM3 PTX3 LRP8 MME LPL ABCG1 IL1R1 SST CAMP CD163 CTSL CST3 HAMP IL3 PDE5A BAX PPARA BCR GTPBP1 NT5E IL6R EPOR CD47
AGTR2 ARG1 DNASE1 CD9 CALML6 SERPINA5 CALML3 CALML4 MMP3 CALML5 CXCR2 PTGIS ERVFRD-1 PEAR1 ERBB2 C1R APP CAV1 TNFRSF1A ERV3-1 CTLA4 IL33 MGP FOXP3 RETN
RETNLB LOX FERMT3 NFE2L2 MASP1 ANO6 DNAH8 CUTC NFKBIA SLC44A2 EDNRA APOC3 PRKACG NOX1 CD86 CEACAM8 NR3C2 AVP PRKACA BDNF B2M PLAUR FASLG PRKACB GYPA
BTK CMA1 SLC5A2 CXCL2 PTEN NRP1 TJP1 IL1RN CTRB1 NCAM1 TXN CTRB2 CXCL9 NCF1 BMPR2 MYOM2 MMP8 CD80 SH2B3 CD38 CCN2 CADM1 CFB CYP1A2 ABCB1
HSPA4 STUB1 DNMT3A PDGFRA CX3CL1 TNFRSF11B PRKG1 CCR5 IL15 TYK2 KLF4 MAPK8 GDF15 NOS2 GGCX CXCL5 TNFSF11 TBPL1 CTSB HABP2 ICAM2 MRC1 EGR1 CFP GSK3B
OCLN CLEC4M FGF13 SRSF2 CLDN5 MFGE8 HSPA5 C3AR1 CSF1 BMP2 BDKRB2 ITGB1 MMP12 NOS1 DUOX1 HPX CCK PRF1 BGLAP FCGR1A MTR IL9 GJA1 RASGRP2 ITGAX
OXT IRF3 KRAS MMEL1 FLT3 CXCL11 ALDH7A1 GLP1R ARG2 TAGLN MYC ZNF85 CYP19A1 CP ANPEP IL22 ANXA1 BDKRB1 NGF THY1 TFRC EPAS1 PRSS2 COL18A1 PDCD1
TBXAS1 LRP1 BCL2L1 PLA2G2A CX3CR1 STXBP5 ENO2 CD81 HSPG2 SMAD2 LYN DUOX2 SMAD3 SAA1 FGL2 JAK3 APLN TLR8 FUT4 FLNA PLA2G4A ANXA8 PROM1 PDIA6 CD209
CD28 EGLN1 IDH1 CDH17 FLT4 FMO3 HSP90AA1 SHBG AHSG RAP1B INSR XPR1 MYH11 CASP8 TAC1 TLR1 SAA2 IL2RA CASP9 CCL11 VEGFC CYP3A5 TREML1 AXL F11R
IRAK1 CXCR1 PPARGC1A PRCP IL11 STAT5B ESAM TRIM21 CCL7 ITGAL GZMB KLK3 HSP90AB1 CYP2D6 IFIH1 CDC42 ADAM10 HDAC9 GNRH1 STIM1 GNAQ TREM1 LTA TIMP2 TNFSF13B
S100B STAT5A DGKE MAPK1 GNA13 MAPK14 CDH1 BECN1 TRAF6 MERTK MPIG6B CLU CTRL CCND1 CYP2B6 PRL FOS CFI ADM CFHR1 PANX1 MIF U2AF1 FGF1 CYBA
GATA1 ALK CPB1 SIRT3 ITGAV FCN1 SLC2A4 RUNX2 KEAP1 PCNA HLA-B PDGFB CREB1 ADRB2 FCGR2B EDNRB P2RY2 SH2D3A PRKCA IRS1 AIM2 OPTN FPR2 KITLG PTK2
PLA2R1 FYN MAPK7 APOA2 TLR6 H4C6 IDO1 FBN1 SLC2A1 ESR2 HAVCR1 KRT7 FOXO1 S100A12 RUNX1 CSF1R DNTT PTAFR IDH2 H4C7 PIEZO1 SOD2 ADA IKBKB PPARD
VCL PGR GFAP H2BC21 PLA2G10 GSR SOCS3 NBEAL2 CCL20 ARRB2 PTGER3 BCHE CDKN2A PIGM SERPINA3 MCAM STAB2 ARRB1 CXCL16 TSPAN15 BRAF MYOCD SCUBE1 CXCR3 TRPC6
NR1H4 ALOX5 EIF2AK3 VEGFD AAK1 CGAS MUC1 C1QBP COL8A2 ALOX15 HSPB3 MAS1L PRSS1 NTRK1 HBB AIF1 AHR NAMPT TSG101 PDIA3 FOXO3 PTGES ACVRL1 EZH2 CD69
POU2F3 APOA4 MARK3 MMP14 AZU1 PTGER4 CCR1 NOTCH1 VEGFB GLB1 ESM1 TGFBR1 GFM1 SIRPA CCR7 ZNF77 FGFR1 FCGRT STX2 IRF7 LCAT TYRO3 MAF SERPINE2 DCN
ICAM4 CD5 GSN RET COL1A1 PROZ MRS2 MOG TXNIP LIPC SPHK1 PKM S100A9 MLKL PDIA4 CFHR3 PPP1R3A TGFA CD177 RPS6KB1 ST8SIA2 CR1 MMP7 NFE2 KL
BMP4 NQO1 FIP1L1 SERPINI1 PHF12 MMP13 CSF3R IFNAR1 KCNA3 DDAH2 HBEGF IL16 MYH9 COL8A1 DNASE1L3 ADTRP G6PD FGF23 RELA HLA-DRB1 SLCO1B1 ACHE RNASE3 DLL4 ATG5
MBP ADORA2A ORM1 HAVCR2 CYP2C8 ACTA2 EGLN2 ALPL SSB PSMA7 NOTCH3 THBS2 LY96 MET ADAMTS7 HSPB1 CYP2J2 APOL1 P4HB FCN3 CHRM2 MMACHC EFNB2 SMTN CD33
FABP3 H2AC20 PTPN11 PADI2 EGLN3 OSM NR3C1 SMAD4 SCIN GHRL NOD2 NCF2 DDAH1 ILK PPP1CA SDC4 CD2 CTH HLA-A SRF GNA12 ITIH4 GATA2 BGN H2AC18
SOD1 FPR1 STAT6 LEPR ADRB1 NOX5 SREBF1 CHGA EPCAM HPSE2 COL3A1 RIPK3 APOM EIF5B LBP CCL22 ABCG2 SREBF2 MAPK11 TGFB3 HPSE CD27 F2RL3 ENPP2 SYP
VAV1 P2RY13 AMBP GOT2 FCN2 RASGRP1 MAP3K5 MAP2K1 EPX JAM3 ITPR1 RIPK1 H6PD ITGA4 CCL17 TNFSF10 PLEK IGF1R SMPD1 COL4A1 PXN TGFB2 RTN4R RASA3 CDH2
TRPV4 NLRC4 P2RX7 HSPB2 MTRR REL VAMP8 NUCLEOLIN PARP1 APCS EIF2AK2 PPIF IFITM3 PPIA APLNR SH2D3C FAS GPC3 TIE1 PLEK2 NLRP1 DICER1 TLR5 LCP2 PYCARD
S100A10 GC FLNB APOA5 FABP4 CDK4 RARA S1PR1 UGT1A6 TNFRSF1B TYMP AKR1B1 PAPPA MX1 BLVRA NAAA ORM2 MAPK13 IDO2 RABIF TIMP3 ITGA5 LYVE1 AK4 ITPR3
WT1 AR CALU HSPD1 RAB27A APOC2 MAOB RBFOX3 CD276 SLC6A4 S1PR2 SOCS1 MAPK12 GDNF KLRK1 SIGLEC1 ATM GDF2 MAPT SNAP23 CNN1 CCL8 VCAN LGALS3BP ITPKC
LAMP1 BHMT SNRNP70 GATA4 CD24 SNCA MAVS CYP7A1 KRT19 KLK1 CTSD TERT CCDC25 GPC1 SPARC TFPI2 MAOA TGFBR2 ORAI1 UGT1A1 ATG7 FLNC P2RY6 MEFV SERPINB1
RAC2 S1PR3 PLTP GJA5 GPX4 ALOX12 AMH RYR2 PDE3A IGF2 AGO2 ICAM3 AKT2 PTK2B C4BPA ANGPTL4 NEFL PI3 MDM2 MSN NKRF CFTR NPPC BCL6 NPHS1
TNFRSF8 CTSK TBX21 HMOX2 PNLIP COL1A2 MAMDC4 VIP GATA3 ALPP CLEC7A PRSS3 ACR GJA4 TTN MMP10 EPHB4 TPMT PDGFA STAT2 KCNA5 CRH UGT1A8 UGT1A10 ENO1
TG SLCO6A1 ARNT P2RY14 YWHAZ ATF6 ALPI ANGPTL3 UGT1A4 SOD3 RHOH CD52 DNMT1 SNAI1 PTGER1 CXCL3 STAT4 P2RY11 UGT1A7 SFTPD JAG1 CD22 CD79A ASGR1 LIPG
MGAM NR4A1 KRT20 CES1 CHI3L1 APOC1 CCRL2 CFHR5 EP300 SLC29A1 PPAN-P2RY11 RBP4 IL7R CYP2C18 KCNH2 LCK NRAS PRKCB SERP1 IRF1 CYP1A1 CCL21 LTA4H ACAN BRCA1
C11orf65 FGF21 EZR PIN4 KLRC1 GSDMA TBK1 NPY POSTN GLA LOC102723407 RHD S100A4 IL17F TNFSF12 ALOX5AP CEL CANX IL1R2 CD1D SPI1 SP1 HBD IRAK4 FKBP1A
KRIT1 CXCR6 P2RY4 SI PTPN1 HS3ST1 C5AR2 CHUK HBE1 ALPG ENTPD2 SPHK2 TIRAP TRPC1 BMP7 TRPV1 SGK1 CDKN2B IFNAR2 SMAD7 CCR6 GNLY NCF4 STK11 PDGFC
SERPINA6 TGM2 SORT1 HPRT1 XBP1 CEBPA ERN1 TUBB IL4R POTEF RARRES2 TPO VLDLR BIRC5 PTPRJ CXCL13 NPC1L1 KDM6A ISG15 SLAMF1 MMUT CALCR BCL2L11 IGFBP7 KRT18
HNF4A CFD EPHX2 ITLN1 TNFAIP6 SOX2 DKK1 NES SIRT6 BCAM RDX IKZF1 CD99 IKBKG CCR3 RASA1 ROS1 UBA1 TNFRSF10A TNFAIP3 FGR GPER1 ATF3 MYH6 ARF6
HTR2A ITK CTSC HAS2 COLEC11 H1-0 NF1 BACE1 FFAR2 PRSS57 OAS1 ROCK1 CFHR4 GPR135 GAST GLS MCL1 DHX9 IRF5 SAA4 GLS2 COL4A2 MSR1 HSH2D ADAMTS4
SHH NFATC1 HLA-C TRPC3 TBL1X CYP4V2 CDKN1A IL4I1 DNM1L MAP1LC3B CYP27A1 TRAF3 HNF1A PADI6 IL37 HFE PLD2 RNASE2 CFL1 CLEC5A GP5 CISH DDIT3 SPN HLA-G
TSLP NPM1 HIVEP1 DHFR PCSK5 SCN5A UCP2 LAMP2 GRB2 PHACTR1 CCM2 EPB41 VIM CSN3 HAO1 PPP6R3 BPI ETS1 ECE1 CEACAM1 LPAR1 SDCBP RAC1 CR2 SP7
NELFCD PDE4A PDGFD TIMP4 PRDX2 SETBP1 CHAD UGT2B7 CALD1 UCP1 F2RL1 DUSP1 FBLN1 CD1C HBA2 LAG3 PLK4 ACTA1 CEBPB ETV6 CCL19 RELB AOC3 CDKN1B DROSHA
ULK1 APBB1IP SERPINH1 SHC1 CAPN1 IGFBP3 PTPN22 KCNK3 LRP2 UNC13D PLGRKT CYP2E1 FFAR3 CD99L2 PRKCD RAPGEF3 FUT2 NPR1 IFNL1 CREM PLA2G1B KLK2 AREG SMAD9 GRK2
IL17RA SLC35A2 HSP90B1 MGMT SRGN LAP3 ERCC6 CD74 CD82 BMP1 TRPM7 LTB4R C4BPB LAT CFL2 ICOS CMKLR1 TNFRSF9 THBS4 MCFD2 XIAP ENPEP CDK2 COMP NOD1
LIF IL6ST THSD7A IGFBP1 NTSR1 CD83 HSPA8 FOLH1 VAMP3 BNIP3 IL3RA CSK POU5F1 FCAR SLC3A1 PPP1R12A ACP5 GZMA GOLPH3 PRDX1 GPBAR1 TXNDC9 RNF213 FABP2 RAG1
UBASH3B CCL18 NR1H3 LYZ MYL2 OGA PDCD10 MYL9 TNFRSF4 ADAMTS3 B4GALNT2 POU3F1 ATF4 TSPO DEFA1B ACKR1 ACKR3 ZRSR2 SLC9A1 CLDN7 IL18BP FABP1 MAPK9 CLDN1 FCER2
PYY HSPA1B CCL26 SCT AGRN IFIT1 HDAC2 CD7 ITGAE SERPINA4 TNFSF4 TMSB4X OXCT1 HADHB IRF9 C1QA SLC2A3 ITGA1 PDCD1LG2 HDAC1 SOST DHFR2 ITGA9 RAF1 GPR32
IL1RAP SPRED1 PRKD1 IL33R ANG FADD MFN2 CASR AQP1 MEF2C CCNL2 XCR1 MAP3K7 LIPE TPH1 CDX2 NPHS2 GUSB PINK1 TNFRSF10B TNFRSF13B RAPGEF4 PFN1 ABCG5 APAF1
NTN1 CNOT11 ZEB1 TIMD4 MDK HBA1 SOX9 APOD GLRX IRS2 BRCA2 WAS RHO SCD STX4 FBLN5 PCSK7 PIK3R2 CYP17A1 CCR9 KCNN4 KRT8 SPECC1 HIF3A SLC5A1
NID1 STX1A ACKR2 CLEC3B COMT PIK3R1 KLF5 TYMS IL2RG SLC6A19 TNFRSF12A IFIT3 MYB PFKFB3 AMY2A MYH7 SMPD2 ALDH18A1 TFAM LMNA S100A8 IFNGR1 TNFRSF25 FTH1 PADI3
CYGB DHX58 ADAMTS1 LUM IGLL1 ATP6V0A2 GLUL P2RX4 SEMA4D YAP1 LGALS9 STIM2 RGS18 MCU TUBB1 PAX5 FLT3LG PROX1 AMY1B TXN2 KRT5 PIGT PARVB MSTN MADCAM1
RNASE1 CPN1 PREP EPHA1 ANK1 EIF4EBP1 NEK7 RPS6KA1 AMY2B LRRC32 PTGDS PCYOX1 VDAC1 GPR31 P2RX3 HRAS PAEP SLC6A20 TF UGT1A9 CD48 BMP6 ENPP1 FOXC2 PPY
ATP2A2 CCN1 ECE2 ST14 TFEB VSIG4 ROCK2 PSEN1 CXCL6 B3GAT1 HDAC3 PIKFYVE XPO5 MATK DPP9 RBM8A RHOB ACSL1 KCNN3 MAP1A CYP1B1 TRADD MAP2K5 FGFR2 SERPINA12
SEMA3A HLA-E ACTN1 FOSB EPHA2 ANKRD26 SLC22A12 CALB2 PLCB3 KCNQ1 NR1D1 ADIPOR1 TMC6 AKT3 CD93 TAGLN2 APLP1 CYP11B2 ZYX NOTCH2 GLG1 RAP1A LGALS1 LZTFL1 PTS
IL19 CA9 TYRP1 GSTM1 GAK C2 RAB5A NPR3 IFNL3 C8B MAPKAPK2 SNAI2 ADRB3 CCNA2 IBSP S100A1 TMPRSS6 GUCY1A1 KLRD1 TREM2 S1PR5 CSF2RB SIRT2 FFAR4 ABCC8
ABCB11 HNF1B PER2 HS2ST1 TMPRSS4 GSDME STING1 CFHR2 A1BG SPINK1 SLC22A8 STX19 TYR PLD1 CRYGC TNFRSF13C ZNF580 LRP5 HCK GRK5 ABCG8 MAP2K3 PPM1D HDAC4 MAGEA3
ELAVL1 ZFPM1 TDO2 ERBB4 TPM1 RPTOR NR0B2 AQP2 NTRK2 SULT1E1 GFI1B CD1B ADRA2A FOLR2 CD200 CA1 DPYD UCMA CD1A TMPRSS11D SULT1A1 SQSTM1 ABCC4 LIPA TMEM11
IL23R GAD2 CYP27B1 PTPRN DEFB1 VPS33B TRPA1 PLCG1 MARCKS WNT5A TSC2 IRF8 NUBP2 CXCR5 LGALS9B HCAR2 ALDH2 SULT1C3 CASP4 MT1E SERPINA7 SAA2-SAA4 CLOCK NOX3 SMAD6
AHCY SDHC LGI1 SLPI TRPC4 LGALS9C HLA-DQA1 NKX2-1 RAB27B UGT2B15 CSH2 CRBN IFITM1 NOTCH4 TCF21 CIB1 FERMT2 RICTOR TCF3 CD3E CASP5 P2RX2 TLR10 CD1E NTF3
ADAM9 CD84 PGM1 NRG1 CSH1 FNDC5 TCHP ADK IRF4 SULT1B1 G6PC3 ORAI2 LMAN1 ACSL5 C8A ACLY ATP6AP2 CDK6 LMNB1 PDCD4 TMX1 RHAG KAT2B GRIN2B P4HA2
PODXL HDAC6 TSPAN18 SULT1C4 PSEN2 MYLK SAG TYROBP HGFAC RAB11A NANOG RALA GPLD1 CPTP NLRP6 OCA2 EIF2S1 SDF4 MUSK PON3 ERO1A PTGES2 HARS2 HRH2 GATA6
ACSL6 BRD4 GSTP1 LPAR3 TJP2 PDK4 CNTF ALCAM CAMK4 CRYZ NFATC2 STAB1 IAPP IL32 MEF2A RALGDS PTPRB TH DGCR8 EPHX1 SMPD3 CFLAR CCL1 ITGA6 HLA-DQB1
ADIPOR2 HPGD RO60 ADGRE2 GRN MMP24 STX11 NTS MAPK8IP1 SLC2A2 PITRM1 GGT1 CHIT1 PTHLH ARHGEF1 IGFBP2 HPGDS HSD11B2 ABCB4 ACVR1 SSTR2 ADGRE5 GIP SDHB CACNA1C
PAX8 MUC5B PNMA3 CCL24 ATG16L1 IKBKE MYH10 BLK JCAD DDX53 MFAP2 P4HA1 MYOG PGK1 DIABLO MUC5AC AMPH C8G RELN MMRN1 C1QB PRKCZ CASP7 RYR1 PTGES3
ADAMTS5 PDE4D UCHL1 IRAK3 ADD1 BIN1 FOXO4 DLG4 MPST SCARA5 CBL RBMS1 NFKB2 ADORA1 FADS1 TCF7L2 LY6E KLF6 GRP AVPR2 TNFRSF17 ADAM15 TC2N F2RL2 G6PC2
B3GAT2 GDPD3 TAGLN3 ADA2 SPTB CTRC PLCB2 CLEC4E GCH1 GDPD1 NLRP12 CLTRN IL38 KLF1 PTGDR EDN2 IFI27 OGFOD1 CNTNAP2 LDHA ADORA2B MMP25 MAG LPAR2 UGT2A2
OSCAR ALG6 CYSLTR2 HTR2B ANXA6 DNMT3B C9 C1QC CAV3 ERBB3 OAS3 HSPB6 CREBBP SYNGAP1 CCL23 LTC4S H2BC13 DEFB4A IL10RA CCNA1 PKLR EFNA5 FOLR1 PIGR TBX5
PNPLA2 H2BC14 CUBN SERPINB6 MORC3 UGT1A3 PTMA RPS3A SVEP1 LPAR5 S1PR4 IL18R1 GRIN2A MTTP MYLK3 PRKCSH FGF19 NNMT CPT1A PLVAP ZC3H12A P2RX5 CYSLTR1 TWIST1 DEFA1
CCL13 MYL12B FADS2 TNFSF14 CIRBP DUSP3 H2BC12 MAP1S EXT1 LRRFIP1 UGT2A3 UGT2B4 ATG12 TNFSF15 WNT3A EDN3 KCNJ11 KAT2A MMP28 H2BC11 SMAD5 PRSS58 AK2 NFAT5 PADI1
GCLM DDIT4 BNIP3L MRTFA SLC40A1 CA3 ITIH1 SUCLG2 UGT2B17 PCTP ALAS1 PDCD6IP TRIM32 GLI1 UGT2B11 MYBPC3 GNB3 UGT1A5 UGT2B10 CACNA1A GGTLC3 H2BC15 IL31 SLC6A7 H2BC1
H2BC18 ATP7A MYOD1 INPP5D MAS1 SFTPC TBP UGT2B28 SPIRE2 E2F1 RAG2 MAP1B JMJD1C CA2 ITIH2 MAP2K4 SLC11A2 CAMK2G ATF2 CD151 FBLN2 H2BC4 KRT1 KCNJ2 PON2
ARSL H2BC3 ADORA3 GPR18 NOG RSAD2 GNAS KMT2A TGFBR3 H2BW1 IL25 CD58 H2BW2 FTL CD70 H2BC5 IGFBP5 FUNDC1 TCN2 H2BC17 NCR1 DES ADAMTS2 H2BC9 HVCN1
TIGIT TACR1 PRNP LOXL2 PPP3R1 GCLC TNFRSF11A CDKN3 HPN MFN1 OSTF1 LRG1 FST TAL1 LDLRAP1 IRAK2 SHPK PRG2 ORAI3 NOXO1 SRY TMOD3 HTR1B HLA-DQA2 TMX3
HYAL1 VHL KPNA4 FSTL1 FOLR3 NKX2-5 ANO1 CTSA JCHAIN RPS6KA3 XKR8 SOX17 CAGE1 GAP43 PNMA2 RBL2 RRM1 CD248 ANXA3 ZAP70 CA4 P2RX6 SIGMAR1 CAMKK2 PCSK1
LAIR1 NGFR CDK1 TXNDC5 TAB1 SRA1 HRH1 MSX2 SUMO1 CD5L TRIB1 PGLYRP1 TSPAN14 EIF2AK4 TXNRD1 CAPN2 IFIT2 GDF11 EIF4E CCL25 COL5A1 ADAMTS18 UNK APOC4 UMOD
NEU1 ACTC1 COL4A3 ST3GAL4 PSMD5 MFSD2B TFE3 IP6K1 KLK11 AGGF1 ANXA4 SLC3A2 SIRT7 KRTAP1-1 MEN1 LOC102723996 HYAL2 MARS1 DIAPH1 HMGA2 TRPC5 FYB1 CXADR SETD2 CIITA
LRP6 APELA AGFG1 ASZ1 IL26 PYGB YY1 PTN JMJD6 ITIH3 NSL1 LRPAP1 COL2A1 UTS2 MAP4K4 ASS1 CHEK2 NCR3 CA5A RPL9 CYP4A11 AFM PPARGC1B NOXA1 SEMA7A
FERMT1 SIRT5 CD3G IKZF3 TREX1 GABARAPL1 DUSP5 RAP1GAP2 PLIN1 GCK TRAF2 FLOT1 SPIRE1 GP2 PLSCR1 CD226 RAB4A STOM BAMBI PITX2 IL12RB2 PRKD3 DDR1 LRTOMT NR2F2
ABCG4 PRKD2 PRDX4 NAIP CLEC6A PLPP3 ERFE IZUMO1R PIWIL4 AXIN1 LY86 OAS2 ARID1A ACO2 ABCC2 SLC9A3 CD247 ID1 RORA CTNND1 LIMK1 ANGPTL2 TCF15 MAP3K3 TNFRSF18
ZFHX3 DMD LYST PARK7 LPCAT2 NRP2 TICAM1 VIPAS39 PRKN BCL3 CDH13 CCNB1 PRG4 ITGA3 BCL2A1 RIPK2 CTTN SPTA1 YWHAE UCP3 SLC5A6 HEY1 RBPJ CDK5 CLEC4G
OXTR C1QTNF1 OPRM1 OGN CASP2 ACSL4 TRAT1 PSRC1 IFITM2 TPI1 PPIB FASN OTC CCN3 SCARF1 ABCC1 EFEMP1 KLF11 PNPLA3 ITGB5 TUG1 NRL IFNE RAP2A SOX18
ARHGDIA RHOG PIWIL1 SOCS2 CD6 ATG3 SERPINB4 MECOM VKORC1L1 SP3 EDEM2 BCAR1 CYP2A6 PLXND1 IL17C FOXA2 MVK EWSR1 RGS16 XPO1 FAM3B NRF1 DYNLT1 SIGLEC5 PIGV
STXBP2 TMBIM4 SLAMF7 SCNN1A GNA11 PDIA2 THRB PPP1R14A ACOX1 LPAR4 BIRC3 CRY1 DNAL1 MRGPRD FIS1 CTF1 TMPRSS15 APEX1 CRLF2 LTBR PRAC1 HCLS1 TRPM4 SEPSECS EMCN
GYPC STXBP3 ACVR2A ETV2 PLIN2 ACO1 IL23A NPR2 NINJ1 PRKCH SOAT1 HDGF CAMK2D HDAC11 ETNK2 CARD10 SLC1A2 CD37 CXCL14 NFATC3 SCGB1A1 TSPAN33 SESN2 RNASEL FGFR4
AP2M1 ARF3 DEFA4 SPAM1 PROK2 ZC3HC1 DLL1 PYGL KDM6B PPP3CA HDAC7 LPXN TRAF1 AOX1 TPM3 HCN4 FYCO1 GPIHBP1 TPM4 MKI67 SLCO1B3 SLC4A1 FBXO32 ABCC6 NGB
IFI16 IL36RN SORD GPI RRAD CASP6 CUL2 DGAT1 SIGLEC9 MFF TAB2 APLP2 CPM PCLAF DCX CMC2 KLF15 LTBP1 DAB2 GSK3A IL10RB MPI NDST2 B4GALT1 MMP16
TSPAN9 RPS6KB2 C6 IGF2R NPC1 MAP2 BCL2L2 BIRC2 ISL1 FTO ALAS2 IFNL2 INSM1 SLIT3 FGFR3 SLFN14 TOR1A CD79B SELENOP ALG1 DFFA SPTLC3 RPS6KA2 TSSK6 EXOSC10
PFN3 ACAA1 PDE3B VAMP2 PIGL TXNRD2 PTPN6 PYGM NELL1 AOC1 DAPP1 PIGO RPS6

Gene list: Thrombosis
formation within a tissue or the vascular lumen of a thrombus, an aggregation of coagulated blood containing platelets, fibrin, and entrapped cellular elements (Mammalian Phenotype Ontology, MP_0005048)
